Gene list: PMC8545815-Table8.XLSX-Sheet1-ZNF623 ZNF623
Species: Homo sapiens
Database: Enrichr library Rummagene transcription factors
Study: PMC8545815
Set type: gene sets mined from supplementary tables of open-access papers
Resource: https://rummagene.com/

Genes (45):
- ZNF667 (zinc finger protein 667)
- ZNF750 (zinc finger protein 750)
- ZNF780B (zinc finger protein 780B)
- ZNF688 (zinc finger protein 688)
- ZNF696 (zinc finger protein 696)
- ZNF770 (zinc finger protein 770)
- ZSCAN12 (zinc finger and SCAN domain containing 12)
- ZXDC (ZXD family zinc finger C)
- ZNF768 (zinc finger protein 768)
- ZRSR2 (zinc finger CCCH-type, RNA binding motif and serine/arginine rich 2)
- ZNF706 (zinc finger protein 706)
- ZNF652 (zinc finger protein 652)
- ZNF629 (zinc finger protein 629)
- ZNF711 (ZFX family zinc finger ZNF711)
- ZNHIT2 (zinc finger HIT-type containing 2)
- ZP2 (zona pellucida glycoprotein 2)
- ZNF665 (zinc finger protein 665)
- ZNHIT3 (zinc finger HIT-type containing 3)
- ZNF771 (zinc finger protein 771)
- ZNF787 (zinc finger protein 787)
- ZNF639 (zinc finger protein 639)
- ZSCAN2 (zinc finger and SCAN domain containing 2)
- ZNF160 (zinc finger protein 160)
- ZNF692 (zinc finger protein 692)
- ZZEF1 (zinc finger ZZ-type and EF-hand domain containing 1)
- ZNF646 (zinc finger protein 646)
- ZNHIT1 (zinc finger HIT-type containing 1)
- ZNRF4 (zinc and ring finger 4)
- ZSCAN18 (zinc finger and SCAN domain containing 18)
- ZYX (zyxin)
- ZNF654 (zinc finger protein 654)
- ZWINT (ZW10 interacting kinetochore protein)
- ZNF804A (zinc finger protein 804A)
- ZNF780A (zinc finger protein 780A)
- ZNF668 (zinc finger protein 668)
- ZPBP (zona pellucida binding protein)
- ZNF638 (zinc finger protein 638)
- ZNF7 (zinc finger protein 7)
- ZW10 (zw10 kinetochore protein)
- ZNF764 (zinc finger protein 764)
- ZNF672 (zinc finger protein 672)
- ZRSR2P1 (ZRSR2 pseudogene 1)
- ZNF8 (zinc finger protein 8)
- ZNF76 (zinc finger protein 76)
- ZNF347 (zinc finger protein 347)
